regulation of exit from mitosis
Drosophila melanogaster, Gene Ontology annotations

Any process involved in the progression from anaphase/telophase to G1 that is associated with a conversion from high to low mitotic CDK activity.

Identifier: GO:0007096
Parent terms: is a regulation of mitotic cell cycle phase transition
Regulates: regulates exit from mitosis
Child terms with annotated genes: positive regulation of exit from mitosis (2)
Aspect: biological process
Evidence codes: IBA biological aspect of ancestor; IEA electronic annotation; IGI genetic interaction; IMP mutant phenotype; TAS traceable author statement

Genes annotated directly (8):
- CG13599 (uncharacterized protein): involved in, IEA
- Cdc14 (Cell division cycle 14): involved in, IBA
- ago (archipelago): involved in, TAS PMID:14616073
- BubR1 (Bub1-related kinase): involved in, IGI with dup PMID:11676920; IMP PMID:11676920
- ex (expanded): involved in, IMP PMID:17258190
- CycA (Cyclin A): involved in, IMP PMID:16854973
- CycE (Cyclin E): involved in, IGI with CycA PMID:16854973; IGI with fzr PMID:16854973
- rux (roughex): involved in, TAS PMID:14616073

Further genes annotated to more specific terms (2):
fzr, bru1
